Organism: Homo sapiens
Source: ChEA3 tissue library, endocrine glands
Content: genes co-expressed with the factor in samples of this tissue

Co-expressed genes (300):
SERPINI2, ZDHHC8BP, HIGD1AP1, CLXN, AC073464.4, CFL1P2, RP11-815J4.5, GXYLT1P2, XTBD1P1, RP11-232D9.2, RP11-23J18.1, ENTR1P2, ACTG1P11, ACTG1P2, UGT3A1, AC005019.2, FAM180B, ORM2, NELL1, SYN3, HOXB8, RASSF1, CSNK1A1L, ENKUR, FBXW4P1,
CCL23, PIWIL3, RPL23AP43, EEF1GP8, CCT6P2, RPL8P2, HNRNPA1P17, RP4-635E18.9, ZNF710, ANPEP, RBP5, SERTAD3, TLCD4-RWDD3, ZIK1P1, TDRD1, STX18, EXOC3L2, CNOT7P1, TMEM88, AL356289.1, CLEC18A, CTD-2086L14.1, ZNF563, CAPN13, ZCCHC17,
AP002381.2, MCUB, GRK7, TMEM185A, RP11-705C15.2, BRD7P2, KRABD4, XTBD1, ZSCAN10, CYP2B7P, TCP11L1, DCAF4L1, USP4, TUBG2, RWDD3, KCNK10, ITIH1, TOX3, AL353662.1, ARRDC1, PDRG1, LIAS, SLC25A38, XRCC1, LAX1,
RP11-453N18.1, PLRG1, RP11-314N13.10, NPHP1, XKR5, RP11-313J2.1, ODCP, NOSIP, FAM74A4, RPL12P4, PNPLA3, RP5-859M6.1, SLC25A5P1, CTD-3105H18.18, ACVR2A, CFHR1, CDK2AP2, MRPL49, RP11-96L14.7, PRMT2IP, SUCLA2, FSD1, AC009245.3, AC004980.9, MTCO3P13,
PDIA5, NCR1, CDKL3, ZNF593, FRG2C, FAM13C, CUL1, LDB1, SDHD, C2CD2L, RP11-307A17.2, FGF22, NUP54, ODAD1, CCS, AC019050.1, ENTR1, PCCB, EVA1A, ERAL1, GAPDHP71, CCM2, KNG1, AC013474.4, DZIP1,
UBE2L6, LMX1B, METTL6, AC010468.1, IFT43, RPL35P5, GALNT13, LDHC, ZNF391, CPSF4, NIPA2, CTD-2014B16.2, ESR2, CH17-60O17.11, IGHVII-44-2D, ASPA, KBTBD3, VENTXP4, NUGGC, HNRNPA1P6, LRRC37A6P, BNIP3P37, PPP5C, ZNF681, RP11-3K16.1,
EEF1A1P4, RP11-64K7.1, RPIA, METTL26, KIF6, KLK2, APOBEC3A, AKR7L, COPS4, TSEN54, CXXC4, GIMAP7, GRM7, DCX, GSTA3, ETV2, AGBL2, LA16C-431H6.6, RAB3A, RP11-472B18.1, MAPDA, VAMP5, MAML1, ANKRD13C, RP11-506B6.7,
AHSA1, TRPV3, INSL6, MKRN3, SKIDA1, MAP1LC3B2, ARMCX1, IMP4, NEIL2, RP11-339A7.1, FAM9B, CRIPTO3, RP11-244E17.1, HSP90AB7P, RP11-1012A1.4, GTF2IP11, UBE2L5, GYG2P1, SPOP, CAMTA2, SH2D6, RP11-310N16.1, C4orf33, LYSMD1, EFCAB5,
GSTA9P, PSMD10, PPP5D1P, RNF223, PLA2G2C, RARS2, C8orf44, CMKLR2, TLR10, LRRC37A16P, GPATCH1, SIGLEC1, ZCCHC4, CDC42EP1, ZNF418, RP11-215A21.2, ENKD1, HLA-J, RNF181, DNAJC19, ANXA13, ISG15, NTN5, DSG3, CATSPER2P1,
BNIP3P28, MPV17L2, SLC12A3, TMEM223, B9D2, SIVA1, TACO1, RECQL4, MTG2, TMOD2, SNW1, MMS22L, CCDC62, MOCS3, POLD3, TTPA, ANKRD45, ARL2, POLR2I, MYL10, MANSC1, ATOX1, MCTS1, BCAP29, SLC25A19,
SBSPON, FNBP1P1, HP, GEMIN2, RP11-80H18.3, ERN2, CNOT9, CATSPER2, SIAH2, FFAR4, FKRP, GALR1, NPIPA7, RP11-551L14.4, ZNF552, GRAMD4P3, DDTL, PPM1F, POLR3B, TECPR1, KIF3C, COPS8, AC005281.1, MRPL19, PTCHD1,
ZNF599, DNAH2, LRRC10, NDUFA12, SLC22A9, ASZ1, RP11-619A10.1, SEC11C, NPM1P33, AC025335.1, CCT5, ZNF107, AK7, BRD7, POMK, SEC14L4, ZSWIM7, EPHA10, ING3, GINS4, LRRC8A, SMIM10L2B, ZNF969P, VPS4A, GSTCD

Transcription factor: ZNF257 (zinc finger protein 257)
